thioesterase binding
Sus scrofa, Gene Ontology annotations

Binding to a thioesterase.

Identifier: GO:0031996
Synonyms: thiolesterase binding
Parent terms: is a enzyme binding
Aspect: molecular function
Evidence codes: IEA electronic annotation

Genes annotated directly: enables, IEA (8):
TRAF4, CDC42, TRAF1, TRAF5, ADRA2A, HAUS7, ARF6, TRAF2
